hsa-miR-548d-3p
Homo sapiens, DIANA-TarBase v9

Targets supported by Luciferase Reporter Assay (1):
- ERBB2 (erb-b2 receptor tyrosine kinase 2)

Targets supported by PAR-CLIP (41):
- ACTG1 (actin gamma 1)
- ANP32E (acidic nuclear phosphoprotein 32 family member E)
- CBX3 (chromobox 3)
- DUSP1 (dual specificity phosphatase 1)
- DYRK2 (dual specificity tyrosine phosphorylation regulated kinase 2)
- FZD6 (frizzled class receptor 6)
- GCA (grancalcin)
- HERPUD1 (homocysteine inducible ER protein with ubiquitin like domain 1)
- KLF11 (KLF transcription factor 11)
- LAMTOR1 (late endosomal/lysosomal adaptor, MAPK and MTOR activator 1)
- LATS2 (large tumor suppressor kinase 2)
- LIN7C (lin-7 cell polarity scaffold C)
- MEX3D (mex-3 RNA binding family member D)
- MORC3 (MORC family CW-type zinc finger 3)
- PARPBP (PARP1 binding protein)
- PDIA6 (protein disulfide isomerase family A member 6)
- PIM1 (Pim-1 proto-oncogene, serine/threonine kinase)
- PKDCC (protein kinase domain containing, cytoplasmic)
- PLCB3 (phospholipase C beta 3)
- PSMD11 (proteasome 26S subunit, non-ATPase 11)
- PTPRK (protein tyrosine phosphatase receptor type K)
- RCE1 (Ras converting CAAX endopeptidase 1)
- REST (RE1 silencing transcription factor)
- RIF1 (replication timing regulatory factor 1)
- RNF38 (ring finger protein 38)
- RPRD1B (regulation of nuclear pre-mRNA domain containing 1B)
- RREB1 (ras responsive element binding protein 1)
- SATB1 (SATB homeobox 1)
- SESN2 (sestrin 2)
- SHMT2 (serine hydroxymethyltransferase 2)
- SHTN1 (shootin 1)
- SKIL (SKI like proto-oncogene)
- SLC25A44 (solute carrier family 25 member 44)
- SMAD5 (SMAD family member 5)
- SPEN (spen family transcriptional repressor)
- SPRED1 (sprouty related EVH1 domain containing 1)
- SUZ12 (SUZ12 polycomb repressive complex 2 subunit)
- TBL1X (transducin beta like 1 X-linked)
- TENT4A (terminal nucleotidyltransferase 4A)
- UBE2B (ubiquitin conjugating enzyme E2 B)
- WEE1 (WEE1 G2 checkpoint kinase)
